ICD10:E1
Homo sapiens, DISEASES (Jensen lab), knowledge channel; confidence from 1 to 5

Genes annotated directly: confidence 5, MedlinePlus | confidence 4, UniProtKB-KW (24):
PAX4 NEUROD1 HNF4A SUMO4 GCK KCNQ1 KCNJ11 APPL1 KLF11 CCR5 ABCC8 PDX1 FOXP3 BLK INS HNF1A CEL IRS1 TCF7L2 CTLA4 IL2RA HNF1B PTPN22 CDKAL1

Genes annotated directly: confidence 4, UniProtKB-KW (64):
ADIPOQ, ADRB3, AGPAT2, AKT2, ALMS1, ANGPTL8, BCAR1, BSCL2, CAPN10, CAV1, CAVIN1, CD38, CELA2A, CISD2, CLEC16A, CLPS, DCAF17, DMXL2, DNAJC3, DUT, DYRK1B, EIF2AK3, ENPP1, GCGR, GLIS3,
GSK3A, GSK3B, GYS1, IER3IP1, IFIH1, INPPL1, INSR, LEP, LIPE, MAFA, MANF, MAPK8IP1, MCF2L2, MIA3, MT-ND1, PCYT1A, PLAGL1, PPARG, PPP1R15B, PPP1R3A, PTF1A, PTPRN, PTPRN2, RETN, RFX6,
SH2B3, SLC16A11, SLC16A13, SLC19A2, SLC2A4, SLC30A8, STAT3, TBC1D4, TRMT10A, UCP1, UCP3, WFS1, YIPF5, ZFP57

Genes annotated directly: confidence 4, AmyCo (4):
APCS APOE HSPG2 IAPP

Genes annotated directly: confidence 5, MedlinePlus (12):
- IGF2BP2 (insulin like growth factor 2 mRNA binding protein 2)
- HADH (hydroxyacyl-CoA dehydrogenase)
- HLA-DRB1 (major histocompatibility complex, class II, DR beta 1)
- HLA-DQA1 (major histocompatibility complex, class II, DQ alpha 1)
- UCP2 (uncoupling protein 2)
- ITPR3 (inositol 1,4,5-trisphosphate receptor type 3)
- HLA-DQB1 (major histocompatibility complex, class II, DQ beta 1)
- GLUD1 (glutamate dehydrogenase 1)
- SLC16A1 (solute carrier family 16 member 1)
- OAS1 (2'-5'-oligoadenylate synthetase 1)
- MTNR1B (melatonin receptor 1B)
- IL6 (interleukin 6)
